Organism: Gallus gallus
Source: Gene Ontology annotations
Aspect: biological process
Evidence codes: IBA biological aspect of ancestor; IEA electronic annotation

Genes annotated directly (2):
- PRIM1 (primase (DNA) subunit 1): involved in, IEA; IBA
- PRIM2 (primase (DNA) subunit 2): involved in, IEA; IBA

Genes annotated directly: involved in, IEA (4):
- HELB (DNA helicase B)
- POLA1 (DNA polymerase alpha 1, catalytic subunit)
- POLA2 (DNA polymerase alpha 2, accessory subunit)
- TWNK (twinkle mtDNA helicase)

GO term: DNA replication, synthesis of primer
The synthesis of a short nucleotide polymer using one strand of unwound DNA as a template. The product is usually a RNA molecule between 4-15 nucleotides long that provides a free 3'-OH that can be extended by DNA-directed DNA polymerases. In certain conditions, for example in response to DNA damage, some primases synthesize a DNA primer.
Identifier: GO:0006269
Parent terms: is a RNA biosynthetic process; part of DNA-templated DNA replication
